Relations of Homo sapiens CBLN3 in curated interaction databases, through Pathway Commons

CBLN3 interacts with CBLN1 (HPRD) [PMID 10964938]; CBLN2 (HPRD) [PMID 17030622]; CBLN4 (HPRD) [PMID 17030622].